Organism: Drosophila melanogaster
Source: Gene Ontology annotations
Aspect: biological process
Evidence codes: IDA direct assay; IEA electronic annotation; ISS sequence or structural similarity; NAS non-traceable author statement

Genes annotated directly (3):
- Npc1a (Niemann-Pick type C-1a): involved in, IDA PMID:18579730; NAS PMID:29649482; IEA
- Start1 (Start1): involved in, ISS
- Npc1b (Niemann-Pick type C-1b): involved in, NAS PMID:29649482; ISS

Further genes annotated to more specific terms (8):
- Npc2a (Niemann-Pick type C-2a)
- Npc2c (Niemann-Pick type C-2c)
- Npc2h (Niemann-Pick type C-2h)
- Npc2b (Niemann-Pick type C-2b)
- Npc2f (Niemann-Pick type C-2f)
- Npc2g (Niemann-Pick type C-2g)
- CG11069 (uncharacterized protein)
- Npc2d (Niemann-Pick type C-2d)

GO term: cholesterol transport
The directed movement of cholesterol, cholest-5-en-3-beta-ol, into, out of or within a cell, or between cells, by means of some agent such as a transporter or pore.
Identifier: GO:0030301
Parent terms: is a sterol transport
Child terms with annotated genes: intracellular cholesterol transport (8); cholesterol efflux (2)
